Gene set: lymphocyte apoptotic process
Species: Homo sapiens
Database: Harmonizome dataset GO Biological Process Annotations 2025
Description: Any apoptotic process in a lymphocyte, a leukocyte commonly found in the blood and lymph that has the characteristics of a large nucleus, a neutral staining cytoplasm, and prominent heterochromatin. (Gene Ontology, GO_0070227)
Link: http://amigo.geneontology.org/amigo/term/GO:0070227
Set type: biological process
Association: gene-biological process associations from curated gene annotations
Measurement: association by literature curation

Genes (8):
- BAX (BCL2 associated X, apoptosis regulator)
- CASP7 (caspase 7)
- CLCF1 (cardiotrophin like cytokine factor 1)
- EBF4 (EBF transcription factor 4)
- FASLG (Fas ligand)
- LMBR1L (limb development membrane protein 1 like)
- RIPK1 (receptor interacting serine/threonine kinase 1)
- TNFRSF21 (TNF receptor superfamily member 21)
